Organism: Bos taurus
Source: Gene Ontology annotations
Aspect: biological process
Evidence codes: IBA biological aspect of ancestor; IEA electronic annotation; ISS sequence or structural similarity

Genes annotated directly (5):
- TCF21 (transcription factor 21): involved in, ISS
- ERMN (ermin): involved in, IBA
- COL13A1 (collagen type XIII alpha 1 chain): involved in, IEA
- FOXF1 (forkhead box F1): involved in, IEA
- CRIPTO (cripto, EGF-CFC family member): involved in, IEA

Further genes annotated to more specific terms (27):
PAK1, CTSH, BTBD7, FGF1, BMP4, TIE1, SEMA3E, MMP14, EDNRA, ENG, RASIP1, FGF10, PKD1, TMEM59L, PAX2, CITED1, TBX2, HS3ST3B1, MET, HS3ST3A1, NRARP, MKS1, NKX3-1, GDF2, FGF2,
HOXA11, WT1

GO term: morphogenesis of a branching structure
The process in which the anatomical structures of branches are generated and organized. A branch is a division or offshoot from a main stem. Examples in animals would include blood vessels, nerves, lymphatics and other endothelial or epithelial tubes.
Identifier: GO:0001763
Synonyms: branching morphogenesis
Parent terms: is a anatomical structure morphogenesis; is a multicellular organismal process
Child terms with annotated genes: morphogenesis of a branching epithelium (28)
